# FOXD1 (forkhead box D1)

Organism: Homo sapiens
Source: ChEA3 tissue library, muscle
Content: genes co-expressed with the factor in samples of this tissue

Co-expressed genes (300):
SH3BGRL3, FXYD5, FOXC2, FOSL1, TUBA1C, TSPO, CLCF1, VKORC1, ELOVL1, SLC25A22, KLF16, LMF2, SLC52A2, MFSD12, XPO6, IMPDH1, TAGLN2, TGFB1, TMEM214, TM9SF1, ARHGDIA, MBOAT7, C11orf24, TRPV4, STX1A,
TMEM184B, SMAGP, SPHK1, TLCD3A, PRAF2, CCIN, TMEM44, SLC10A3, RGS19, TNFRSF10D, SEC61A1, TMEM59L, TOX2, SHISA5, SLC35C1, TLCD1, TOR1A, CDR2L, EMP3, REEP4, MSN, GNAI2, RCE1, KDELR1, GMPPA,
RCN3, PUSL1, LRRC59, ERLIN1, LRRC8A, P4HB, UBE2Z, PLOD3, SLC38A12, GAS2L1, TPBG, MMP17, FUCA2, TMEM54, SLC16A13, NCLN, TMED9, RNPEP, SACK1G, MYDGF, SLC35A2, SEC23B, VANGL1, CAP1, PRR7,
CKAP4, CHPF2, SNAPC2, PGLS, PIK3CD, CAPN5, UCN2, SEC14L2, RAB35, B3GAT3, ELF4, SNAI1, PDCD1LG2, GANAB, RHOG, PRDM8, PLAUR, PLCB3, RIN1, SERPINB8, IL11, ARPC1B, SHKBP1, PHLDA2, ACTG1,
RELL2, AC018755.16, KCTD11, EDEM1, SIGMAR1, HM13, ALG1, SYDE1, TMEM256-PLSCR3, VEGFC, KTI12, SURF4, PLOD1, MGAT1, CERS2, KLHL17, RAB34, TCIRG1, SLC71A2, PIEZO1, RAB5C, SH3GL1, CLIC1, GPR150, MARVELD1,
ALG2, DPM2, LRP11, CANT1, PRKCD, CD151, CLTA, SHC1, AXL, AMPD2, CARMIL2, BET1L, ITPR3, DEGS1, MTHFD1L, GBA1, KDELR2, STT3A, SMPD2, MGAT2, TBL2, SLC35B2, MOGS, VASN, SLC25A1,
SLC75A1, SERPINE1, CORO1C, YIF1B, SPATA2L, APMAP, CYB561D2, CLEC11A, PPP1R18, TM2D2, SSR2, PYCR3, DCTD, BAX, ARF6, PFN1, E2F7, B3GNT9, IKBIP, ADSS2, TSPAN4, SRSF9, RP11-686D22.3, ACTB, DOK1,
C17orf100, SLC29A3, LOX, ACD, SLC7A1, MMP14, TRAM2, ATP13A2, PTPN9, KDELR3, KIAA1549L, SEC24D, COTL1, MINPP1, PRKCSH, GPRIN1, RIC8A, TAX1BP3, DDOST, MYEOV, DAP, YIPF3, SLC1A5, VIM, RNF26,
PLK3, GPR176, POFUT1, CERCAM, TNFRSF10B, PMM1, TRIM46, CREB3, NDOR1, FNDC4, ZYX, SPOCD1, GNPNAT1, ASB6, JOSD1, AP2M1, ATP5MC1P4, ERGIC1, LOXL1, AP3S1, YRDC, PRELID1, GNB1, SMOX, COPG1,
PDCD6, PAQR7, TGOLN2, ANO10, ISLR, ARFIP2, RAB11FIP5, SLC25A43, FBXL9P, P3H3, TRIP6, FKBP1A, APEX2, COLGALT1, ACOT7, TMEM115, RP11-163O19.8, GALNT10, SCARF2, DNAJC5, POFUT2, MARCHF4, EFEMP2, EXT2, KIF7,
NIBAN2, ALG3, RAB43, ATP1B3, WDR1, UNC45A, GLT8D1, FTSJ1, AP1S1, GNB2, PI4K2A, CDR2, FURIN, PCNX3, MYD88, SHROOM1, RASSF1, PRSS3, EIF6, DLX2, RAB36, ULBP2, PXDC1, STX2, UNC93B1,
PDIA3, NECAP2, MTX1, CAMK2N2, RHOC, SLC35G2, ASPHD1, CFL1, PLP2, EVA1A, NUS1, PTBP1, LDOC1, TMEM171, LRP10, AGTRAP, KCTD5, FAF2, ZNF804A, SRXN1, TPM4, ACLY, RPN2, ENG, ACTR2
